regulation of vasculature development
Danio rerio, Gene Ontology annotations

Any process that modulates the frequency, rate or extent of vasculature development.

Identifier: GO:1901342
Parent terms: is a regulation of multicellular organismal development
Regulates: regulates vasculature development
Child terms with annotated genes: regulation of angioblast cell migration involved in selective angioblast sprouting (1); regulation of angiogenesis (65); negative regulation of vasculature development (22); positive regulation of vasculature development (23)
Aspect: biological process
Evidence codes: IGI genetic interaction; IMP mutant phenotype

Genes annotated directly (9):
- bmal1a (basic helix-loop-helix ARNT like 1a): acts upstream of or within, IGI with ZFIN:ZDB-MRPHLNO-050119-3, ZFIN:ZDB-MRPHLNO-050513-12 PMID:22884368; IMP PMID:22884368
- cdh5 (cadherin 5): acts upstream of or within, IGI with ZFIN:ZDB-GENO-180920-25, ZFIN:ZDB-MRPHLNO-070810-2 PMID:29744287
- hars (histidyl-tRNA synthetase): acts upstream of or within, IGI with ZFIN:ZDB-GENO-180920-25, ZFIN:ZDB-MRPHLNO-070810-2 PMID:29744287; IMP PMID:29744287
- lrp1aa (low density lipoprotein receptor-related protein 1Aa): acts upstream of or within, IMP PMID:22777006
- lrp1ab (low density lipoprotein receptor-related protein 1Ab): acts upstream of or within, IMP PMID:22777006
- mettl3 (methyltransferase like 3): acts upstream of or within, IMP PMID:33788967
- myca (MYC proto-oncogene, bHLH transcription factor a): acts upstream of or within, IGI with ZFIN:ZDB-MRPHLNO-090709-1, ZFIN:ZDB-MRPHLNO-180118-2 PMID:24940000
- sars1 (seryl-tRNA synthetase 1): acts upstream of or within, IGI with ZFIN:ZDB-MRPHLNO-090709-1, ZFIN:ZDB-MRPHLNO-180118-2 PMID:24940000
- vegfaa (vascular endothelial growth factor Aa): acts upstream of or within, IGI with ZFIN:ZDB-MRPHLNO-050119-3, ZFIN:ZDB-MRPHLNO-050513-12 PMID:22884368

Further genes annotated to more specific terms (64):
adgrb1a adgrb2 adgrb3 apela aplnra aplnrb arhgap18 bcar1 ccm2 cemip2 ciao3 cnmd dlk2 egfl6 ehd2a elavl1a elmo1 emilin2a emilin2b fgf1a gata2a hif1an iars1 ism1 itgb1a
kdr kdrl krit1 mtdhb mvda ninj1 nme2b.1 nrp1a oxtra per2 prkd1 ptena ptenb ptger3 rapgef3 reck rin2a rnf213a s1pr1 scg2b sema3fb si:ch211-167j9.5 si:dkey-23k10.3 sirt1 sirt2
tek thbs1a thbs1b thbs2a thbs2b tp53 tspan18a tspan18b twsg1b ube3d utp15 vash1 vash2 yjefn3
